Abnormality of peripheral nerve conduction
Homo sapiens, DisGeNET, all sources

UMLS: C4020690
Class: Finding

Score 0.1 to 0.3 (8):
CTDP1, SNAP29, TFG, DHH, SPG21, CEP126, CPLANE1, SUMF1
